Cell type: Pro-B cell, Spleen
Species: Mus musculus
Database: CellMarker 2.0
Papers: LncRNA00492 is required for marginal zone B-cell development. Immunology 2021 (PMID 34435359)
Tissue: Spleen
Condition: normal

Marker genes (2):
- Ptprc (protein tyrosine phosphatase receptor type C): reported as B220; experiment (PMID 34435359)
- Spn (sialophorin): experiment (PMID 34435359)
